microRNA set: NONHSAG009375
Species: Homo sapiens
Database: miEAA, NPInter mature

microRNAs (5):
- hsa-miR-129-5p
- hsa-miR-135b-5p
- hsa-miR-216a-3p
- hsa-miR-22-3p
- hsa-miR-488-3p
